# neuronal stem cell population maintenance

Organism: Drosophila melanogaster
Source: Gene Ontology annotations
Aspect: biological process
Evidence codes: IGI genetic interaction; IMP mutant phenotype

Any process in by an organism or tissue maintains a population of neuronal stem cells.

Genes annotated directly (9):
- ball (ballchen): involved in, IMP PMID:25190057
- E(spl)mgamma-HLH (Enhancer of split mgamma, helix-loop-helix): involved in, IGI with Su(Tpl) PMID:28350987; IGI with Cdk9 PMID:28350987; IGI with lilli PMID:28350987; IMP PMID:28350987
- fzy (fizzy): involved in, IMP PMID:24598157
- klu (klumpfuss): involved in, IMP PMID:22745313
- lilli (lilliputian): involved in, IGI with E(spl)mgamma-HLH, Su(Tpl) PMID:28350987; IGI with N PMID:28350987; IGI with N, lilli PMID:28350987; IGI with Su(Tpl) PMID:28350987; 1 more
- N (Notch): involved in, IGI with Cdk9 PMID:28350987; IMP PMID:28350987
- RPA3 (Replication protein A3): involved in, IMP PMID:23407946
- Snr1 (Snf5-related 1): involved in, IMP PMID:28350987
- Su(Tpl) (Suppressor of Triplolethal): involved in, IMP PMID:28350987

Identifier: GO:0097150
Parent terms: is a stem cell population maintenance
